Organism: Homo sapiens
Source: Harmonizome dataset TISSUES Text-mining Tissue Protein Expression Evidence Scores
Set type: tissue
Association: protein-tissue associations from automated text-mining of biomedical literature
Measurement: association by text-mining

Genes (23):
COCH, LEFTY1, LEFTY2, TADA3, ARAF, WWOX, GALP, NRCAM, BBOX1, HMX1, MATK, BAG1, MARCHF7, AOC3, TUBA1A, ESAM, PSEN1, DNM2, LGALS1, MGAM, TXN, TNFSF10, CD34

Gene list: tendril
A leaf, stipule, or stem modified into a slender spirally coiling sensitive organ serving to attach a climbing plant to its support. (BRENDA Tissue and Enzyme Source Ontology, BTO_0001500)
